Transcription factor: ZFHX2 (zinc finger homeobox 2)
Species: Homo sapiens
Database: DoRothEA, low-confidence levels D and E
Confidence scale: A (highest, curated) to E (lowest, predicted from motifs or co-expression)

Confidence E, positive mode of regulation (416):
POGLUT2, FOCAD, PIGF, DNASE1L2, DAZAP2, FLRT1, DNAH9, OTUB2, KCTD17, FAM229B, DNAI1, HSPB1, MADD, WBP11, PGBDF, RAD51C, MAP3K10, CLPB, ZNF862, LRSAM1, SLC35E2B, FAM178B, C16orf46, DZIP3, INVS,
THNSL1, ZNF471, SLC22A14, LINC02693, NEK11, TSACC, EFCAB12, ZSCAN26, CCDC136, SMKR1, TBC1D24, DLG4, EXD2, IFT172, ARL6, APBA3, PPP2R5B, PSMB1, PSMD7, C21orf58, NSMCE1, CIMIP2C, CRELD1, ADAMTS13, MFAP3L,
UNC79, SPR, DLEC1, CFAP107, HEMK2, OPRL1, ENKUR, TSPAN10, CFAP90, RSPH9, DPCD, MORN5, SLC46A1, STYXL1, KPTN, KAT2A, DNALI1, GPR162, KCNH3, TMEM79, GATB, SYNGR1, GAMT, ANKRD53, PRPH,
ODAD3, LZTR1, DYNLT2B, ZNF74, CPEB1, SPTBN4, FAM167B, TAF9, MYCBPAP, FUT2, C22orf46P, RTL5, TMCC2, METRN, APLP1, CFAP96, CCDC61, RBM14, BANF1, KLHL17, SSBP1, DCDC1, CPT1C, NYNRIN, KIF3C,
PIAS4, SRGAP3, PNLDC1, CRIP3, DRC9, CNPY4, CCDC30, BSCL2, PARD6A, C10orf143, WDR93, MAMDC4, KLHDC9, ODAD1, DNAI4, MAP6, VCF2, ERC2, CBFA2T2, NEK5, SIPA1L3, CNPY3, PSPH, DEF8, KIF3A,
PSMD6, ZNF788P, GGCX, C19orf44, DRC7, AGBL2, LRRC23, CPO, FBXO15, WDR54, SPAG17, TNFRSF25, PCSK4, MEGF8, PURG, TRIM17, LRRC43, ARL10, FER1L5, DPAGT1, ZNF587B, MON1A, SLC4A3, DNAAF1, AARS2,
CALM3, ANKRD13C-DT, PLXNA1, NPHP1, SMO, FAM186A, PLOD3, C1QTNF6, THAP2, THAP8, CHMP7, POLN, SNUPN, SEMA4F, FNTB, TBCK, RFX1, CCDC170, EAPP, RPGRIP1L, SRRM5, ERMP1, RAD52, STK36, JPH4,
BTRC, ARHGAP44, CEP19, PINLYP, DGLUCY, ZNF846, SEPTIN8, ANKRD13B, C17orf67, PIERCE2, ABCC5, CCDC74A, STPG1, MIR1915HG, CCDC125, TEKT2, LMAN2L, MAMSTR, ELP1, STX1A, EFCAB11, SLFNL1, FUZ, CCDC40, THY1,
YJEFN3, ATPSCKMT, SCN2B, ZDHHC11, ENO3, TMEM232, TOMM20, PSMG1, ZC2HC1C, SYNGAP1, KCND1, SLC68A1, DHX34, H2AC6, MMACHC, GPR135, CCNA2, ACRBP, RUSC2, NBPF1, AVIL, RUSC1, PPIL6, ATG16L2, HDX,
ALAD, CCDC148, PHF19, CFAP43, KLRG1, MPI, AGPAT1, C1orf56, ZFYVE19, DNAH6, PARL, ODAD2, SMARCAL1, PROC, ZBTB12, NUDT3, FBXL2, DDX19B, PLOD1, UCHL1, ZNF775, KYAT1, ADGRB2, CFAP20, SLC9A5,
TMEM42, XRRA1, SPRYD3, RAB36, RING1, CASKIN1, BCORL1, ZNF132, BBS9, C2orf42, DUSP18, SNPH, PIGV, INO80E, RBM3, CELSR2, PNPLA6, CCDC74B, TMEM63B, NIPAL3, CIMIP6, LRRC46, ADAM33, ZNF285, CEP112,
RIC8B, PLD6, SPACA9, PAK1, AKAP3, STXBP1, CDK20, TMEM218, YEATS2, CHID1, MAST3, PCDHGA1, TRAF1, DNM1, HGFAC, DNAAF11, BRD3OS, EFR3B, ARHGEF33, SIRT2, TCP10L, FAM227A, CTNS, BAG2, LLGL1,
GKAP1, KLHL32, CCDC24, ARMCX2, AP3B2, JHY, CLEC16A, COG4, SIRT4, CEP250, TDRKH, C2CD3, RGS11, TONSL, ERICH3, SDSL, KIAA1614, SLC25A3, DOC2A, PRMT2, DNAH7, CCDC154, SLC16A13, PSRC1, GPR137,
ARAP1, LRRC37A3, ZNF691, FNDC11, KLC2, PSPN, TULP2, CFAP46, THTPA, ZNF781, CCDC102A, KIF5A, MAST1, MAP9, DEMA1, GDPGP1, RCCD1, C2orf81, TRIM69, TSNAXIP1, IPO13, TP53BP1, PPP1R3F, DNAAF8, ZNF341,
SPAG8, PDE6D, SPEF1, HP1BP3, KIAA0930, MAPK8IP1, ENTREP3, C3orf18, IQCE, ABHD1, COL6A6, IFT22, HSPA1L, DYNLL1, DUSP19, FKBP4, CEP41, TBC1D19, PDZD4, C20orf96, IFT46, PTCH2, PEX6, MATCAP1, HDAC4,
ABCB8, CRMP1, LRWD1, IRF4, OSCP1, NCDN, SLIT1, ASIC1, IFTAP, UBQLNL, ARHGEF11, LRRN2, HEMK1, BCAS4, FKBP2, FBF1, BOK, SHROOM1, PRRT3, GPR179, ZNF780B, TMEM25, RNF207, LRTOMT, MICAL3,
NMNAT1, INTS3, TRANK1, QRICH2, UNC45A, CCDC89, SANBR, CATSPER3, TLL2, ZMYND10, OGG1, CFAP53, PLPP7, NLGN3, DNASE1, GRIK5
